CFAP299 (Homo sapiens): relations recorded in curated interaction databases

CFAP299 interacts with ACAD11 (BioGRID) [PMID 33961781]; ANKRD30B (BioGRID) [PMID 33961781]; APP (BioGRID) [PMID 21832049]; BAG3 (BioGRID) [PMID 23824909]; BRCA2 (BioGRID) [PMID 27433848]; NFE2L2 (IntAct/BioGRID) [PMID 32911434]; UBB (BioGRID) [PMID 33961781].